GO0048246 macrophage chemotaxis
Mus musculus, miEAA, miRWalk GO mature

microRNAs (6):
mmu-miR-181a-5p, mmu-miR-15a-5p, mmu-miR-758-3p, mmu-miR-122-5p, mmu-miR-301b-3p, mmu-miR-362-5p
